Organism: Homo sapiens
Source: ChEA3 tissue library, fibroblast
Content: genes co-expressed with the factor in samples of this tissue

Co-expressed genes (300):
HOXC9, HOXC11, HOXC6, MBD2, HOXC8, CRYAB, PLP2, SP9, NPRL3, CNTD1, RRAGC, FTH1P20, FTH1P7, TBX1, ZNF385C, AGBL5, DEGS2, CIMIP2A, CCDC92, HSPB2-C11orf52, RP11-834C11.12, CLEC2B, FAM180A, AL928654.7, PRICKLE4,
IRX5, DDTL, MXD3, CTSB, BAIAP2L2, TMEM79, JSRP1, NFIX, FSCN3, PARVB, ZBTB7A, RPL14, RPL12P38, GS1-393G12.13, EIF2S2P4, RP11-468E2.4, APBB1IP, EMILIN2, HSPE1P3, RPL35A, DLEC1, NR1I3, SRP72, ENPP2, FAM110A,
SRPK2P1, CD72, TMEM98, HOXC4, MT-ND6, NAP1L1P1, RPLP1, SCFD2, PIPSL, TAF10, LMO4, ATP6V0E1, SUPT4H1, RP11-54D18.4, RP11-432F4.2, IRS2, HSPB3, WIPF1, UQCC2, DOC2A, CTDNEP1, KB-1027C11.4, AD000671.6, FAM149B1, HEBP2,
MOB3A, CCDC74BP1, TRIOBP, TMEM184A, CATSPERH, RP11-47I22.4, RP5-877J2.1, BOLA2, GLUL, SEC62, BRK1, MTND6P4, CYB5R3, EME1, DAQB-143M3.10, TWIST2, RP11-159J3.1, SLC39A4, HNRNPUP1, CYB561, NFIC, CYP19A1, ABI3BP, SLC5A2, BACE2,
ERP29, C1DP1, LSMEM2, RP1-37E16.12, PLD4, RPL23AP95, RPS26, EEF1GP1, CCDC107, NNMT, ZDHHC14, ATP6V1C2, RNF39, CAPN12, CCDC174, MASP1, INSC, AKR1C2, HMGN2P6, SLC49A3, DNASE2, FKBP1C, RPL12P19, METRNL, CIDEB,
TLCD3A, DAB2, CCDC59, TOLLIP, RP11-762I7.5, EIF5B, OAF, PHYKPL, ARPC5L, ANPEP, STS, WIF1, HOXC5, RP11-341D18.2, SPNS2, NDUFA6, TMEM50A, S100A4, UPF3AP3, NDUFAF3, TMEM140, GPR62, TREH, CHRNE, TWIST1,
YAP1P1, PRRX2, ANO3, LY6K, BRI3, MTCO3P22, FOXL2, MRNIP, STEAP1, PXK, RAD9A, XG, SMDT1, IFITM10, ATP2A1, MTND6P3, TBX15, LIMA1, TNFSF12, GPX7, AB019441.29, NOP56P1, EMP1, HMGA1P1, RP11-1099M24.7,
RPSAP53, CAST, PLCD3, HOXA10, CAPS, GALNT15, HLA-DPB1, WBP1L, DGAT1, HSPE1P2, RP11-315D16.2, LPXN, RPL3P8, FUZ, RP11-791G16.4, NMT1, ANXA2P1, TCEA3, ADCY4, SLC66A1LP, TRNP1, ISM1, SNX22, RPS3AP47, EN1,
RSPH9, PODNL1, CAPZB, RP11-983G14.3, KLHL21, SHOX2, EIF5AL1, MYADM, RAB31, EPS8, ADGRD1, FKBP11, CD109, RPL13AP6, KMT5A, CNP, BRICD5, ARG2, WIZ, EIF2S2, GPNMB, DKK1, PPT2-EGFL8, GGACT, EIF4A1P13,
GDNF, PLTP, JMJD8, HOXB8, CDKN2C, RPP25, SAP30L, MR1, PABPC3, CISD3, MTCO2P12, RPS16P9, SPINK9, APPL2, GPAT4, LUM, PEA15, SNRNP35, YIPF2, MMP24, MRPL51, CXCR5, PINLYP, ITPK1, QTGAL,
B3GNT4, AKR1C1, PF4, CDK11B, TREX2, DNAJB12, RAB3IL1, NDUFAF2, CCDC34, GRIN2D, RPL3P4, MAMDC4, MLX, MYPN, SH2D4A, RP11-778D9.4, RMND5B, SRRM1P3, ROCK2, GDPD5, CNR1, MRPL50P2, COX6A1P2, C6orf89, RP11-561B11.2,
GGNBP2, FUNDC2, SAR1A, ORAI1, MTND1P2, NSA2, SLCO3A1, ARHGAP18, MAN2B2, OR2A25, STXBP5, HOXA11, BOC, PURA, RP11-278L15.6, FIP1L1, PTPN18, LDLRAD2, RPL17-C18orf32, NAP1L1P3, RP11-9D8.1, RPL10, MTDH, CD68, SLIT3

Transcription factor: HOXC10 (homeobox C10)
